Organism: Mus musculus
Source: miEAA, GO Annotations indirect mature

microRNAs (1):
- mmu-miR-200a-3p

microRNA set: cell migration involved in coronary vasculogenesis (GO:0060980)
